Compounds and their targets, Probes & Drugs
Organism: Homo sapiens

PD093438: DRD3 (biochemical pActivity 7.22); DRD2 (biochemical pActivity 6.96)
PD093444: DRD3 (biochemical pActivity 7.26); DRD2 (biochemical pActivity 6.25)
PD180785: DRD3 (biochemical pActivity 7.28; cellular pActivity 7.28); DRD2 (biochemical pActivity 7.17; cellular pActivity 7.17); HTR1A (cellular pActivity 6.7)
PD093420: DRD3 (biochemical pActivity 7.54)
PD092028: DRD3 (biochemical pActivity 7.54); DRD2 (biochemical pActivity 6.88)
PD092034: DRD3 (biochemical pActivity 7.66); DRD2 (biochemical pActivity 7.75)
PD092044: DRD3 (biochemical pActivity 7.7); DRD2 (biochemical pActivity 6.61)
PD090601: DRD3 (biochemical pActivity 7.75); DRD2 (biochemical pActivity 7.28); DRD4 (biochemical pActivity 6.56)
CHLORPROETHAZINE: DRD3 (biochemical pActivity 7.98); DRD4 (biochemical pActivity 7.64); DRD2 (biochemical pActivity 7.98)
PD093446: DRD3 (biochemical pActivity 8.1); DRD2 (biochemical pActivity 6.83)
UH232: DRD3 (biochemical pActivity 8.14); DRD2 (biochemical pActivity 7.53); DRD4 (biochemical pActivity 7.18)
PD092050: DRD3 (biochemical pActivity 8.33; cellular pActivity 7.23); DRD2 (biochemical pActivity 7.51)
PD092036: DRD3 (biochemical pActivity 8.53); DRD2 (biochemical pActivity 8.23)
Iodosulpride: DRD3 (biochemical pActivity 8.89); DRD2 (biochemical pActivity 9.3)
SULFORIDAZINE: DRD3 (biochemical pActivity 9.15); DRD2 (biochemical pActivity 9.61)
Didesmethyl cariprazine: DRD3 (biochemical pActivity 9.59); DRD2 (biochemical pActivity 8.83)
Desmethyl cariprazine: DRD3 (biochemical pActivity 9.68); DRD2 (biochemical pActivity 8.92)
PD092062: DRD3 (biochemical pActivity 9.92)
ML321: DRD3 (cellular pActivity 4.86); DRD2 (cellular pActivity 6.72)
PD217310: DRD3 (cellular pActivity 5.01)
ML321: DRD3 (cellular pActivity 5.14); DRD2 (antagonist; biochemical pActivity 7.0; cellular pActivity 7.0)
PD218009: DRD3 (cellular pActivity 5.23); DRD2 (cellular pActivity 4.27)
PD089217: DRD3 (cellular pActivity 5.62)
PD033605: DRD3 (cellular pActivity 5.65); DRD2 (cellular pActivity 5.24)
WAY-309240-A: DRD3 (cellular pActivity 5.84); HTR2A (cellular pActivity 6.28)
PD039667: DRD3 (cellular pActivity 5.86); DRD2 (cellular pActivity 4.23)
PD033607: DRD3 (cellular pActivity 6.17); DRD2 (cellular pActivity 6.48)
PD216773: DRD3 (cellular pActivity 6.24); DRD2 (cellular pActivity 5.31)
A412997: DRD3 (cellular pActivity 6.28); DRD2 (cellular pActivity 5.38); DRD4 (agonist; biochemical pActivity 8.1; cellular pActivity 7.56)
D-192: DRD3 (cellular pActivity 6.59); DRD2 (cellular pActivity 6.09)
PD090657: DRD3 (cellular pActivity 6.61); HRH1 (cellular pActivity 6.16); HRH3 (cellular pActivity 8.46)
PD133352: DRD3 (cellular pActivity 7.07); DRD2 (biochemical pActivity 8.16; cellular pActivity 7.6)
R(-)-Norapomorphine hydrobromide: DRD3 (cellular pActivity 7.23)
AMIPERONE: DRD3 (cellular pActivity 7.37)
PD133314: DRD3 (cellular pActivity 7.39); DRD2 (cellular pActivity 8.38); DRD4 (cellular pActivity 8.36)
D-218: DRD3 (cellular pActivity 7.46); DRD2 (cellular pActivity 7.09)
PF-219061: DRD3 (cellular pActivity 7.57)
D-203: DRD3 (cellular pActivity 7.91); DRD2 (cellular pActivity 6.11)
PD184100: DRD3 (cellular pActivity 8.06); DRD4 (cellular pActivity 6.5); DRD2 (biochemical pActivity 8.2; cellular pActivity 7.1)
D-220: DRD3 (cellular pActivity 8.15); DRD2 (cellular pActivity 7.46)
